ornithine metabolic process
Drosophila melanogaster, Gene Ontology annotations

The chemical reactions and pathways involving ornithine, an amino acid only rarely found in proteins, but which is important in living organisms as an intermediate in the reactions of the urea cycle and in arginine biosynthesis.

Identifier: GO:0006591
Synonyms: ornithine metabolism
Parent terms: is a non-proteinogenic amino acid metabolic process
Aspect: biological process
Evidence codes: ISS sequence or structural similarity

Genes annotated directly (1):
- Oat (Ornithine aminotransferase precursor): involved in, ISS
